microRNA set: TFG
Species: Homo sapiens
Database: miEAA, NPInter precursor

microRNAs (4):
- hsa-mir-6838
- hsa-mir-411
- hsa-mir-222
- hsa-mir-181d
